# neuronal dense core vesicle

Organism: Homo sapiens
Source: SynGO

Annotated genes (26):
- ADRB1 (adrenoceptor beta 1): PMID 21321602 (intacttissue, em, wffluo, msms, antibody)
- ADRB2 (adrenoceptor beta 2): PMID 21321602 (intacttissue, cultneuron, em, wffluo, msms, generic, antibody)
- APP (amyloid beta precursor protein): PMID 29577889 (intacttissue, em, confocal, antibody)
- AVP (arginine vasopressin): PMID 30519837 (intacttissue, em, antibody)
- BDNF (brain derived neurotrophic factor): PMID 22412021 (intacttissue, em, antibody)
- CACNA2D1 (calcium voltage-gated channel auxiliary subunit alpha2delta 1): PMID 21321602 (intacttissue, em, wffluo, msms, generic, antibody)
- CALCA (calcitonin related polypeptide alpha): PMID 9383204 (intacttissue, em, antibody)
- CALCRL (calcitonin receptor like receptor): PMID 17614212 (intacttissue, em, antibody)
- DMXL2 (Dmx like 2): PMID 25248098 (intacttissue, em, antibody)
- DVL1 (dishevelled segment polarity protein 1): PMID 21321602 (intacttissue, em, wffluo, msms, antibody)
- FZD8 (frizzled class receptor 8): PMID 21321602 (intacttissue, em, wffluo, msms, antibody)
- GNAI2 (G protein subunit alpha i2): PMID 21321602 (intacttissue, em, wffluo, msms, generic, antibody)
- GRP (gastrin releasing peptide): PMID 2422591 (intacttissue, em, antibody)
- HTR1D (5-hydroxytryptamine receptor 1D): PMID 14645495 (intacttissue, em, wffluo, antibody)
- NPFF (neuropeptide FF-amide peptide precursor): PMID 1924889 (intacttissue, em, antibody)
- NPY (neuropeptide Y): PMID 29775703 (intacttissue, em, antibody)
- NPY1R (neuropeptide Y receptor Y1): PMID 29775703 (intacttissue, em, antibody)
- OPRD1 (opioid receptor delta 1): PMID 7666182 (intacttissue, em, antibody); PMID 21321602 (intacttissue, cultneuron, em, wffluo, msms, generic, antibody)
- P2RX2 (purinergic receptor P2X 2): PMID 21321602 (intacttissue, em, wffluo, msms, generic, antibody)
- PDYN (prodynorphin): PMID 10098940 (intacttissue, em, antibody)
- PLAT (plasminogen activator, tissue type): PMID 21976424 (cultneuron, confocal, wffluo, overexpression, antibody)
- PLCB2 (phospholipase C beta 2): PMID 21321602 (intacttissue, em, antibody)
- SCG2 (secretogranin II): PMID 1918927 (cultneuron, em, antibody); PMID 21044184 (intacttissue, em, antibody)
- SLC18A2 (solute carrier family 18 member A2): PMID 8753875 (intacttissue, em, antibody)
- SST (somatostatin): PMID 2422591 (intacttissue, em, antibody)
- STXBP5L (syntaxin binding protein 5L): PMID 28746398 (cultneuron, confocal, wffluo, generic, wb, overexpression, antibody)

GO term: GO:0098992
